Disease: Cortical dysgenesis with pontocerebellar hypoplasia due to TUBB3 mutation
Species: Homo sapiens
Database: Orphanet rare diseases and associated genes
Description: A rare, genetic, non-syndromic cerebral malformation due to abnormal neuronal migration disease characterized by the association of cortical dysplasia and pontocerebellar hypoplasia, manifesting with global developmental delay, mild to severe intellectual disability, axial hypotonia, strabismus, nystagmus and, occasionally, optic nerve hypoplasia. Brain imaging reveals variable malformations, including frontally predominant microgyria, gyral disorganization and simplification, dysmorphic and hypertrophic basal ganglia, cerebellar vermis dysplasia, brainstem/corpus callosum hypoplasia, and/or olfactory bulbs agenesis.
Identifier: ORPHA:300570
Parent terms: is a Non-syndromic cerebral malformation due to abnormal neuronal migration; is a Multiple congenital anomalies/dysmorphic syndrome-intellectual disability; is a Genetic multiple congenital anomalies/dysmorphic syndrome-intellectual disability

Associated genes (1):
- TUBB3 (tubulin beta 3 class III): disease-causing germline mutation(s), PMID:20829227
